# TEAD4 (TEA domain transcription factor 4) (part 1 of 8)

Organism: Homo sapiens
Source: GTRD 20.06
Method: at least one ChIP-seq meta-cluster of the factor in the promoter, -1000 to +100 bp from the transcription start site

Bound genes (21531):
A1BG, A1BG-AS1, A1CF, A2M, A2M-AS1, A2ML1, A4GALT, AAAS, AACS, AADACP1, AADAT, AAGAB, AAK1, AAMDC, AAMP, AANAT, AAR2, AARD, AARS2, AARSD1, AASDH, AASDHPPT, AASS, AATBC, AATF,
ABCA10, ABCA11P, ABCA12, ABCA15P, ABCA17P, ABCA2, ABCA3, ABCA4, ABCA5, ABCA7, ABCB1, ABCB10, ABCB4, ABCB6, ABCB7, ABCB8, ABCB9, ABCC1, ABCC10, ABCC11, ABCC12, ABCC13, ABCC2, ABCC3, ABCC4,
ABCC5, ABCC5-AS1, ABCC8, ABCC9, ABCD1, ABCD2, ABCD3, ABCD4, ABCE1, ABCF1, ABCF3, ABCG1, ABCG2, ABCG5, ABCG8, ABHD10, ABHD11, ABHD12, ABHD13, ABHD14A, ABHD14A-ACY1, ABHD14B, ABHD15, ABHD16A, ABHD17A,
ABHD17B, ABHD17C, ABHD18, ABHD2, ABHD3, ABHD5, ABHD6, ABHD8, ABI1, ABI2, ABI3, ABI3BP, ABL1, ABL2, ABLIM1, ABLIM2, ABLIM3, ABR, ABRACL, ABRAXAS1, ABRAXAS2, ABT1, ABTB1, ABTB2, ABTB3,
AC000035.1, AC000041.2, AC001226.1, AC002101.1, AC002128.1, AC002128.2, AC002310.2, AC002310.4, AC002384.1, AC002456.1, AC002470.1, AC002563.1, AC003101.2, AC003685.1, AC003991.1, AC004014.1, AC004053.1, AC004069.1, AC004080.1, AC004156.1, AC004160.1, AC004223.2, AC004233.1, AC004233.2, AC004257.1,
AC004471.1, AC004584.3, AC004691.1, AC004702.1, AC004771.3, AC004771.4, AC004803.1, AC004817.3, AC004825.2, AC004832.4, AC004837.2, AC004839.2, AC004869.2, AC004870.2, AC004870.4, AC004888.1, AC004895.1, AC004908.2, AC004917.1, AC005008.2, AC005013.1, AC005041.3, AC005072.1, AC005082.1, AC005154.4,
AC005162.2, AC005180.2, AC005224.1, AC005225.2, AC005229.4, AC005256.1, AC005280.1, AC005288.1, AC005304.1, AC005330.1, AC005332.1, AC005332.4, AC005339.1, AC005342.1, AC005342.2, AC005355.1, AC005381.1, AC005486.1, AC005519.1, AC005520.5, AC005523.1, AC005523.2, AC005537.1, AC005540.1, AC005609.5,
AC005618.1, AC005625.1, AC005696.1, AC005696.2, AC005703.1, AC005736.2, AC005740.4, AC005746.1, AC005746.2, AC005746.3, AC005759.1, AC005785.1, AC005786.2, AC005828.3, AC005828.4, AC005828.5, AC005837.4, AC005901.1, AC005908.2, AC005912.2, AC005920.1, AC005920.3, AC005921.2, AC005972.1, AC005972.3,
AC006026.3, AC006058.3, AC006076.1, AC006116.10, AC006116.7, AC006116.9, AC006159.2, AC006213.2, AC006238.1, AC006299.1, AC006305.1, AC006449.1, AC006449.6, AC006483.2, AC006581.1, AC006947.1, AC006960.3, AC006967.2, AC006974.1, AC006974.2, AC007029.1, AC007106.1, AC007223.1, AC007250.1, AC007349.1,
AC007349.2, AC007375.3, AC007389.5, AC007405.2, AC007405.3, AC007463.1, AC007527.1, AC007563.2, AC007601.2, AC007637.1, AC007638.1, AC007663.3, AC007679.1, AC007686.2, AC007686.3, AC007728.3, AC007834.1, AC007849.1, AC007878.1, AC007881.3, AC007922.1, AC007950.2, AC007952.4, AC007952.6, AC007953.1,
AC007991.3, AC007998.4, AC008033.3, AC008050.1, AC008060.2, AC008063.2, AC008080.3, AC008083.3, AC008115.1, AC008115.2, AC008121.3, AC008147.1, AC008154.2, AC008264.2, AC008280.3, AC008406.3, AC008429.3, AC008434.1, AC008438.2, AC008440.3, AC008443.4, AC008507.2, AC008522.1, AC008572.1, AC008592.2,
AC008608.2, AC008641.1, AC008652.1, AC008659.1, AC008667.4, AC008676.1, AC008686.1, AC008687.3, AC008703.1, AC008734.2, AC008735.1, AC008735.2, AC008738.1, AC008738.2, AC008738.3, AC008738.5, AC008738.6, AC008750.5, AC008763.1, AC008764.5, AC008764.6, AC008764.7, AC008805.2, AC008875.1, AC008897.2,
AC008914.1, AC008957.3, AC008966.2, AC009055.2, AC009061.1, AC009063.3, AC009065.1, AC009065.7, AC009088.3, AC009093.4, AC009093.6, AC009097.4, AC009108.2, AC009117.2, AC009118.1, AC009120.2, AC009120.5, AC009126.1, AC009133.2, AC009133.3, AC009133.4, AC009148.1, AC009163.1, AC009163.7, AC009269.3,
AC009269.5, AC009271.1, AC009309.1, AC009318.4, AC009403.2, AC009486.1, AC009495.2, AC009495.3, AC009509.2, AC009511.2, AC009522.1, AC009754.1, AC009779.5, AC009806.1, AC009812.1, AC009902.3, AC009961.1, AC009965.1, AC010163.1, AC010198.1, AC010201.1, AC010205.1, AC010207.1, AC010223.1, AC010271.2,
AC010273.2, AC010273.3, AC010280.1, AC010319.3, AC010319.5, AC010327.5, AC010328.1, AC010333.3, AC010336.1, AC010336.2, AC010387.1, AC010463.3, AC010487.3, AC010504.1, AC010511.1, AC010530.1, AC010542.2, AC010547.2, AC010654.1, AC010719.1, AC010735.2, AC010745.4, AC010761.2, AC010761.3, AC010761.5,
AC010768.4, AC010883.1, AC010894.3, AC010907.2, AC010973.2, AC010976.1, AC010997.2, AC010997.3, AC010997.5, AC011005.4, AC011243.1, AC011333.1, AC011337.1, AC011352.1, AC011352.3, AC011363.1, AC011374.1, AC011389.2, AC011445.2, AC011450.1, AC011466.1, AC011468.3, AC011468.5, AC011472.3, AC011473.3,
AC011481.1, AC011495.3, AC011498.1, AC011511.3, AC011518.1, AC011524.2, AC011601.1, AC011700.1, AC011726.2, AC011731.1, AC011753.2, AC011773.1, AC011815.1, AC011815.2, AC011840.2, AC011891.2, AC012055.1, AC012065.1, AC012150.1, AC012150.2, AC012184.1, AC012291.2, AC012306.2, AC012307.1, AC012313.7,
AC012313.9, AC012366.1, AC012368.1, AC012409.1, AC012409.4, AC012442.2, AC012456.2, AC012462.2, AC012506.2, AC012508.2, AC012531.1, AC012588.1, AC012615.1, AC012645.4, AC013356.3, AC013394.1, AC013403.2, AC013451.2, AC013452.2, AC013472.2, AC013509.1, AC013546.1, AC013549.3, AC013553.3, AC013565.3,
AC013726.1, AC013731.1, AC013762.1, AC015660.2, AC015712.1, AC015712.4, AC015712.7, AC015726.2, AC015795.1, AC015802.4, AC015802.5, AC015813.1, AC015813.4, AC015849.2, AC015908.4, AC015911.2, AC015912.3, AC015936.2, AC015967.1, AC016027.2, AC016027.3, AC016257.1, AC016383.1, AC016405.2, AC016586.1,
AC016700.3, AC016737.2, AC016738.1, AC016773.1, AC016831.1, AC016876.3, AC016957.2, AC016994.1, AC017002.1, AC017006.1, AC017048.3, AC017083.1, AC017100.1, AC017104.1, AC017104.3, AC018358.1, AC018442.2, AC018521.3, AC018521.4, AC018607.1, AC018635.2, AC018653.3, AC018690.1, AC018730.1, AC018761.2,
AC018766.1, AC018926.1, AC018926.2, AC019131.1, AC019193.2, AC019197.1, AC019211.1, AC019254.1, AC019349.1, AC020551.1, AC020656.2, AC020659.2, AC020719.1, AC020765.2, AC020891.2, AC020900.1, AC020905.1, AC020910.5, AC020922.4, AC020931.1, AC020934.2, AC020978.3, AC020978.4, AC020978.5, AC021016.3,
AC021146.12, AC021188.1, AC021242.3, AC021506.1, AC021549.1, AC021594.2, AC021979.2, AC022007.1, AC022034.4, AC022079.2, AC022087.1, AC022098.4, AC022140.1, AC022146.2, AC022150.2, AC022154.1, AC022182.1, AC022201.2, AC022306.2, AC022364.1, AC022400.4, AC022447.6, AC022498.1, AC022509.3, AC022509.4,
AC022511.1, AC022537.1, AC022596.2, AC022613.2, AC022706.1, AC022726.1, AC022784.2, AC022784.3, AC022874.1, AC022884.1, AC022903.1, AC023115.1, AC023137.1, AC023302.1, AC023347.1, AC023389.1, AC023481.1, AC023509.3, AC023632.6, AC023790.2, AC023906.3, AC024267.6, AC024361.3, AC024575.1, AC024909.1,
AC025031.4, AC025048.1, AC025165.5, AC025262.1, AC025265.3, AC025280.1, AC025280.2, AC025283.2, AC025287.2, AC025370.1, AC025430.1, AC025437.4, AC025437.5, AC025442.1, AC025465.3, AC025539.1, AC025580.3, AC025752.1, AC025754.1, AC025766.1, AC025810.1, AC025822.2, AC025946.1, AC026191.1, AC026202.3,
AC026316.2, AC026458.2, AC026471.1, AC026471.4, AC026495.1, AC026585.1, AC026688.2, AC026691.1, AC026726.1, AC026770.1, AC026785.3, AC026803.1, AC026803.2, AC027031.2, AC027237.4, AC027243.1, AC027277.2, AC027279.2, AC027335.1, AC027373.1, AC027449.1, AC027514.1, AC027601.3, AC027644.3, AC027702.1,
AC027801.1, AC027801.3, AC032019.1, AC034102.3, AC034102.6, AC034198.2, AC034223.1, AC034232.2, AC034234.1, AC037450.1, AC040904.1, AC044784.1, AC048383.1, AC051618.1, AC051619.4, AC051619.6, AC051619.8, AC051649.1, AC053503.5, AC055716.3, AC055717.2, AC055811.3, AC058791.1, AC061961.1, AC062015.1,
AC063962.1, AC064801.1, AC064807.3, AC064836.3, AC066612.2, AC067750.1, AC067751.1, AC067817.1, AC067930.1, AC068196.1, AC068205.1, AC068205.2, AC068234.3, AC068286.1, AC068389.2, AC068418.1, AC068473.5, AC068491.3, AC068492.1, AC068580.1, AC068675.1, AC068724.1, AC068759.1, AC068790.3, AC068790.6,
AC068831.6, AC068987.2, AC069023.1, AC069120.1, AC069148.1, AC069185.1, AC069209.1, AC069213.1, AC072062.1, AC073071.1, AC073115.1, AC073263.1, AC073263.2, AC073283.2, AC073288.2, AC073314.1, AC073321.1, AC073323.1, AC073333.1, AC073389.1, AC073476.4, AC073508.3, AC073655.1, AC073657.1, AC073842.1,
AC073842.2, AC073896.4, AC073957.1, AC074011.1, AC074031.1, AC074032.1, AC074050.2, AC074099.1, AC074135.1, AC074194.1, AC074286.1, AC074327.1, AC078777.1, AC078802.1, AC078846.1, AC078850.2, AC078880.4, AC078929.1, AC078962.3, AC078980.1, AC079031.2, AC079305.1, AC079305.3, AC079310.1, AC079313.2,
AC079336.1, AC079384.1, AC079414.1, AC079414.3, AC079447.1, AC079598.1, AC079610.1, AC079760.1, AC079801.1, AC080013.3, AC080013.5, AC080078.1, AC080129.1, AC082651.4, AC083801.2, AC083843.2, AC083880.1, AC083900.1, AC084018.1, AC084018.2, AC084036.1, AC084082.1, AC084116.1, AC084125.1, AC084211.1,
AC084262.1, AC084346.1, AC084398.2, AC084706.1, AC084782.1, AC084809.1, AC084871.1, AC084876.1, AC084879.2, AC087190.2, AC087235.2, AC087239.1, AC087276.2, AC087289.2, AC087362.1, AC087388.1, AC087392.5, AC087393.2, AC087500.2, AC087521.1, AC087521.3, AC087588.2, AC087612.1, AC087620.1, AC087623.1,
AC087623.2, AC087623.3, AC087627.1, AC087741.1, AC087749.2, AC087752.3, AC090109.1, AC090115.1, AC090150.2, AC090186.1, AC090206.1, AC090227.3, AC090360.1, AC090409.1, AC090502.2, AC090559.2, AC090589.2, AC090607.5, AC090617.1, AC090630.1, AC090679.2, AC090692.1, AC090791.1, AC090826.2, AC090844.2,
AC090912.1, AC090912.3, AC090948.2, AC090971.5, AC091045.1, AC091096.1, AC091133.3, AC091173.1, AC091212.1, AC091271.1, AC091493.1, AC091564.2, AC091820.2, AC091946.1, AC091962.1, AC091965.1, AC092067.1, AC092069.1, AC092119.2, AC092119.3, AC092120.1, AC092127.1, AC092143.2, AC092155.1, AC092171.4,
AC092265.1, AC092279.1, AC092295.1, AC092336.1, AC092354.1, AC092431.1, AC092435.1, AC092447.4, AC092484.1, AC092535.4, AC092567.1, AC092611.3, AC092634.4, AC092675.1, AC092675.2, AC092687.1, AC092687.2, AC092720.1, AC092800.1, AC092807.2, AC092807.3, AC092810.3, AC092811.1, AC092839.2, AC092868.2,
AC092920.1, AC092941.2, AC092944.1, AC092953.2, AC092958.2, AC093010.2, AC093072.1, AC093152.1, AC093249.2, AC093278.2, AC093283.1, AC093424.1, AC093484.2, AC093484.4, AC093503.1, AC093503.2, AC093512.1, AC093591.2, AC093620.1, AC093627.1, AC093627.3, AC093627.7, AC093639.1, AC093702.1, AC093732.1,
AC093732.2, AC093734.1, AC093752.2, AC093766.1, AC093799.1, AC093865.1, AC093904.1, AC095057.2, AC096536.2, AC096588.1, AC096736.2, AC096745.2, AC096920.1, AC097173.2, AC097358.2, AC097372.1, AC097451.1, AC097461.1, AC097480.1, AC097532.2, AC097641.2, AC098479.1, AC098614.1, AC098850.2, AC098934.4,
AC099063.1, AC099314.1, AC099329.1, AC099329.2, AC099343.2, AC099508.1, AC099518.6, AC099524.1, AC099541.1, AC099681.2, AC099684.3, AC099786.1, AC099788.1, AC099811.5, AC100778.1, AC100778.3, AC100791.1, AC100791.2, AC100791.3, AC100793.2, AC100801.1, AC100830.2, AC100835.1, AC100847.1, AC100861.2,
AC100871.2, AC103591.3, AC103702.1, AC103724.3, AC103740.2, AC103764.1, AC103808.3, AC103809.1, AC103843.1, AC103876.1, AC103952.1, AC104063.1, AC104071.1, AC104123.1, AC104389.2, AC104435.2, AC104461.1, AC104472.1, AC104506.1, AC104532.2, AC104534.1, AC104564.2, AC104564.4, AC104564.5, AC104653.2,
AC104662.2, AC104695.4, AC104777.1, AC104823.1, AC104825.1, AC104961.1, AC105020.6, AC105046.1, AC105094.1, AC105094.2, AC105105.2, AC105137.2, AC105206.1, AC105219.2, AC105275.2, AC105345.1, AC105450.1, AC105935.1, AC106028.2, AC106037.3, AC106789.1, AC106791.2, AC106874.1, AC107072.1, AC107294.1,
AC107373.2, AC107884.2, AC107909.1, AC107909.2, AC108002.1, AC108025.1, AC108037.1, AC108134.2, AC108134.3, AC108136.1, AC108142.1, AC108449.3, AC108482.1, AC108693.2, AC108751.4, AC108868.2, AC109309.1, AC109347.2, AC109460.4, AC109464.2, AC109479.3, AC110011.1, AC110058.1, AC110285.5, AC110285.6,
AC110716.1, AC110767.1, AC110769.2, AC110792.3, AC111149.2, AC111152.2, AC111170.1, AC111182.1, AC112220.2, AC112721.2, AC112907.1, AC112907.3, AC113331.1, AC113391.2, AC113398.2, AC113418.1, AC113608.2, AC114271.1, AC114401.1, AC114489.1, AC114730.1, AC114776.1, AC114803.1, AC114928.1, AC114956.1,
AC114956.3, AC115102.1, AC115618.1, AC115619.1, AC115622.1, AC116021.1, AC116036.2, AC116312.1, AC116351.2, AC116667.1, AC117383.1, AC117386.2, AC117394.2, AC117500.3, AC117944.1, AC118553.1, AC118658.1, AC118754.2, AC118755.1, AC118755.2, AC119424.1, AC119427.1, AC119677.1, AC120024.1, AC120114.2,
AC120349.1, AC120498.9, AC121338.1, AC121338.2, AC121761.2, AC121764.1, AC122688.2, AC123595.1, AC123595.2, AC123912.1, AC123912.2, AC124067.1, AC124067.2, AC124067.4, AC124276.1, AC124784.1, AC124861.1, AC124944.1, AC125494.1, AC125494.3, AC125603.1, AC125603.3, AC125611.3, AC125613.1, AC126696.1,
AC126763.1, AC126773.6, AC127002.2, AC127521.1, AC127522.1, AC128709.1, AC128709.3, AC129510.1, AC130324.2, AC130343.2, AC130710.1, AC131212.1, AC131235.3, AC131254.2, AC131391.1, AC131956.1, AC132872.1, AC132872.2, AC132872.3, AC132938.1, AC133550.2, AC133550.3, AC133552.5, AC133644.2, AC134043.2,
AC134312.4, AC134349.1, AC134407.1, AC134682.1, AC134772.1, AC134775.1, AC135048.3, AC135050.4, AC135050.5, AC135178.2, AC135178.4, AC135279.4, AC135371.1, AC135507.1, AC136188.1, AC136475.3, AC137579.1, AC137590.2, AC137630.3, AC137834.2, AC138057.1, AC138207.4, AC138360.1, AC138393.3, AC138466.1,
AC139149.1, AC139530.1, AC142472.1, AC144450.1, AC145207.2, AC145207.7, AC145285.3, AC145423.2, AC145423.3, AC147651.3, AC231533.1, AC233992.1, AC233992.3, AC234772.2, AC239799.1, AC239800.2, AC239868.3, AC242426.2, AC242426.3, AC242842.1, AC243547.2, AC243585.1, AC243585.2, AC243773.2, AC243829.2,
AC243830.2, AC243960.3, AC244035.2, AC244453.2, AC245014.1, AC245014.3, AC245041.2, AC245052.1, AC245884.8, AC246785.3, AC254629.1, AC254633.1, ACAA1, ACAA2, ACACA, ACACB, ACAD10, ACAD11, ACAD8, ACAD9, ACADL, ACADM, ACADS, ACADSB, ACADVL,
ACAP1, ACAP2, ACAP3, ACAT1, ACAT2, ACBD3, ACBD4, ACBD5, ACCS, ACD, ACE, ACE2, ACE2-DT, ACHE, ACIN1, ACKR1, ACKR2, ACLY, ACO1, ACO2, ACOD1, ACOT11, ACOT12, ACOT13, ACOT2,
ACOT6, ACOT7, ACOT8, ACOT9, ACOX1, ACOX2, ACOX3, ACP1, ACP2, ACP3, ACP5, ACP6, ACP7, ACRBP, ACSBG1, ACSF2, ACSF3, ACSL1, ACSL3, ACSL4, ACSL5, ACSL6, ACSL6-AS1, ACSM1, ACSM2B,
ACSM3, ACSS1, ACSS2, ACSS3, ACTA1, ACTA2, ACTB, ACTBL2, ACTG1, ACTG1P15, ACTG1P25, ACTL6A, ACTL6B, ACTL8, ACTMAP, ACTN1, ACTN1-DT, ACTN3, ACTN4, ACTR10, ACTR1A, ACTR2, ACTR3, ACTR3-AS1, ACTR3B,
ACTR3C, ACTR6, ACTR8, ACTRT3, ACVR1, ACVR1B, ACVR1C, ACVR2A, ACVR2B, ACVR2B-AS1, ACVRL1, ACY1, ACY3, ACYP1, ACYP2, AD000671.3, ADA, ADA2, ADAD2, ADAM10, ADAM11, ADAM15, ADAM17, ADAM22, ADAM23,
ADAM29, ADAM33, ADAM6, ADAM8, ADAM9, ADAMTS1, ADAMTS10, ADAMTS12, ADAMTS15, ADAMTS17, ADAMTS18, ADAMTS19, ADAMTS3, ADAMTS4, ADAMTS5, ADAMTS6, ADAMTS7P3, ADAMTS9, ADAMTS9-AS1, ADAMTS9-AS2, ADAMTSL1, ADAMTSL5, ADAP1, ADAP2, ADAR,
ADARB1, ADARB2, ADARB2-AS1, ADAT1, ADAT2, ADAT3, ADCK1, ADCK2, ADCK5, ADCY1, ADCY10, ADCY10P1, ADCY3, ADCY5, ADCY6, ADCY6-DT, ADCY7, ADCY8, ADCY9, ADD1, ADD2, ADD3, ADD3-AS1, ADGB, ADGRA2,
ADGRA3, ADGRB1, ADGRB2, ADGRB3, ADGRD1, ADGRE2, ADGRE3, ADGRE5, ADGRF1, ADGRF3, ADGRF5, ADGRG1, ADGRG3, ADGRG6, ADGRG7, ADGRL1, ADGRL1-AS1, ADGRL2, ADGRL4, ADGRV1, ADH1B, ADH4, ADH5, ADH7, ADHFE1,
ADIPOQ, ADIPOR1, ADIPOR2, ADIRF, ADISSP, ADK, ADM, ADNP, ADNP-AS1, ADNP2, ADO, ADORA1, ADORA2A, ADORA2B, ADPGK, ADPRH, ADPRHL1, ADPRM, ADPRS, ADRA1A, ADRA1B, ADRA1D, ADRB2, ADRM1, ADSL,
ADSS1, ADSS2, ADTRP, AEBP1, AEBP2, AEN, AF064860.1, AF106564.1, AF111167.1, AF124730.1, AF129408.1, AF213884.3, AF241728.1, AFAP1, AFAP1L1, AFDN, AFF1, AFF3, AFF4, AFF4-DT, AFG1L, AFG2A, AFG2B, AFG3L1P, AFG3L2,
AFMID, AFP, AFTPH, AGA, AGAP1, AGAP2, AGAP2-AS1, AGAP3, AGAP4, AGAP6, AGBL2, AGBL3, AGBL4, AGBL5, AGBL5-AS1, AGER, AGFG1, AGFG2, AGGF1, AGK, AGK-DT, AGL, AGMO, AGO1, AGO2,
AGO3, AGO4, AGPAT1, AGPAT2, AGPAT3, AGPAT4, AGPAT4-IT1, AGPAT5, AGPS, AGPS-DT, AGR2, AGR3, AGRN, AGTPBP1, AGTR1, AHCTF1, AHCY, AHCYL1, AHCYL2, AHDC1, AHI1, AHI1-DT, AHNAK, AHNAK2, AHR,
AHRR, AHSA1, AHSA2P, AHSG, AHSP, AIDA, AIF1, AIFM1, AIFM2, AIG1, AIM2, AIMP1, AIMP2, AIP, AJ003147.1, AJ003147.2, AJ009632.1, AJ009632.2, AJ011931.1, AJ239318.1, AJ239322.2, AJAP1, AJUBA, AK1, AK2,
AK3, AK4, AK5, AK6, AK7, AK9, AKAP1, AKAP1-DT, AKAP10, AKAP11, AKAP12, AKAP13, AKAP17A, AKAP19, AKAP2, AKAP3, AKAP5, AKAP6, AKAP7, AKAP8, AKAP8L, AKAP9, AKIRIN1, AKIRIN2, AKNA,
AKNAD1, AKR1A1, AKR1B1, AKR1B10, AKR1B10P2, AKR1B15, AKR1C1, AKR1C3, AKR1C4, AKR1D1, AKR7A2, AKT1, AKT1S1, AKT2, AKT3, AKTIP, AL008635.1, AL008718.2, AL008721.2, AL008726.1, AL009181.1, AL020994.1, AL020996.1, AL020997.2, AL021408.1,
AL021578.1, AL021707.4, AL021878.2, AL022157.1, AL022310.1, AL022313.2, AL022315.1, AL022323.2, AL022323.4, AL022724.2, AL023693.1, AL023803.3, AL023881.1, AL031123.2, AL031274.1, AL031432.3, AL031600.2, AL031663.3, AL031665.2, AL031666.3, AL031668.1, AL031722.1, AL031767.1, AL031848.1, AL031848.2,
AL033379.1, AL033381.1, AL033384.2, AL033504.1, AL033528.2, AL034374.1, AL034376.2, AL034428.1, AL034548.1, AL035045.1, AL035420.3, AL035425.3, AL035541.1, AL049552.1, AL049569.1, AL049597.2, AL049775.2, AL049780.2, AL049796.1, AL049812.2, AL049840.4, AL049874.3, AL050320.1, AL050403.2, AL050404.1,
AL078587.1, AL078645.1, AL080276.2, AL080317.1, AL096869.3, AL109614.1, AL109811.4, AL109914.1, AL109945.1, AL109976.1, AL117332.1, AL117335.1, AL117378.2, AL118522.1, AL118558.3, AL121578.3, AL121672.3, AL121759.2, AL121761.1, AL121790.1, AL121790.2, AL121820.2, AL121890.5, AL121906.1, AL121985.1,
AL121987.1, AL121988.1, AL121989.1, AL122034.1, AL122125.1, AL132642.1, AL132655.2, AL132655.3, AL132711.1, AL132712.1, AL132857.1, AL133260.2, AL133299.1, AL133343.1, AL133396.2, AL133410.1, AL133467.2, AL133481.1, AL133551.1, AL135746.1, AL135787.1, AL135818.2, AL135905.1, AL136115.1, AL136131.2,
AL136141.1, AL136164.4, AL136172.1, AL136295.7, AL136298.1, AL136301.1, AL136307.1, AL136309.4, AL136361.1, AL136376.1, AL136982.7, AL136985.2, AL137009.1, AL137024.1, AL137027.1, AL137060.3, AL137071.1, AL137802.1, AL137802.2, AL137804.1, AL137856.1, AL138686.1, AL138749.1, AL138760.1, AL138762.1,
AL138767.1, AL138831.1, AL138831.2, AL138895.1, AL138899.1, AL138916.1, AL138966.2, AL139035.1, AL139099.4, AL139120.1, AL139123.1, AL139124.1, AL139142.1, AL139230.1, AL139246.4, AL139246.5, AL139280.1, AL139288.1, AL139383.1, AL139384.2, AL139412.1, AL139424.1, AL139807.1, AL157371.1, AL157392.3,
AL157392.4, AL157392.5, AL157400.3, AL157400.5, AL157414.1, AL157414.2, AL157813.1, AL157817.1, AL157831.2, AL157832.1, AL157834.1, AL157871.5, AL157888.1, AL157904.1, AL158151.3, AL158151.4, AL158152.2, AL158211.2, AL158211.3, AL158832.1, AL158834.1, AL158835.2, AL158847.1, AL160006.1, AL160286.3,
AL160291.1, AL160313.1, AL160408.2, AL160408.4, AL160411.1, AL161421.1, AL161640.1, AL161668.1, AL161729.1, AL161729.2, AL161729.4, AL161756.1, AL161772.1, AL161782.1, AL161785.3, AL161908.2, AL161937.1, AL162151.1, AL162171.1, AL162231.2, AL162258.2, AL162311.3, AL162386.2, AL162390.1, AL162391.1,
AL162412.1, AL162430.2, AL162595.2, AL162724.1, AL162726.1, AL163953.1, AL352979.2, AL352984.1, AL353622.2, AL353651.1, AL353708.1, AL353708.3, AL353732.1, AL353771.1, AL353801.3, AL353803.4, AL354813.1, AL354824.1, AL354892.1, AL354919.1, AL355075.3, AL355075.4, AL355140.1, AL355297.2, AL355303.1,
AL355472.2, AL355472.3, AL355490.2, AL355810.1, AL355870.1, AL355994.3, AL356017.1, AL356108.1, AL356310.1, AL356441.1, AL356488.2, AL356753.1, AL356859.1, AL357033.1, AL357033.3, AL357127.1, AL357314.1, AL357500.1, AL357558.1, AL357833.1, AL358394.1, AL358472.3, AL358472.4, AL358613.2, AL358790.1,
AL358933.1, AL359182.1, AL359232.1, AL359258.2, AL359317.1, AL359551.1, AL359636.1, AL359693.1, AL359706.1, AL359710.1, AL359711.2, AL359764.1, AL359878.1, AL359880.1, AL359915.1, AL360012.1, AL360014.1, AL360268.1, AL360268.2, AL365295.1, AL365436.2, AL390066.1, AL390294.1, AL390816.2, AL390860.1,
AL391262.1, AL391863.2, AL392046.1, AL392083.1, AL392086.1, AL392172.1, AL442128.2, AL445190.1, AL445248.1, AL445288.1, AL445309.1, AL445490.1, AL445645.1, AL445685.1, AL449266.1, AL449423.1, AL450003.1, AL450344.3, AL450992.1, AL451007.2, AL451042.1, AL451069.2, AL451085.1, AL451127.1, AL451137.2,
AL500522.1, AL512288.1, AL512347.1, AL512380.1, AL512408.1, AL512488.1, AL512506.1, AL512598.1, AL512604.3, AL512625.2, AL512791.1, AL513165.1, AL513211.1, AL513304.1, AL513314.1, AL513314.2, AL513320.1, AL513327.1, AL513412.1, AL583722.2, AL583803.1, AL583839.1, AL589642.2, AL589765.6, AL589843.1,
AL589990.1, AL590302.1, AL590666.3, AL590705.1, AL590714.1, AL590787.1, AL590822.1, AL590867.1, AL591030.1, AL591222.1, AL592071.1, AL592114.3, AL592146.1, AL592430.1, AL592430.2, AL592431.2, AL592494.2, AL596094.1, AL603832.1, AL603840.1, AL606537.1, AL627171.1, AL645608.1, AL645608.7, AL645608.8,
AL645924.1, AL645939.4, AL645941.1, AL662844.4, AL663074.1, AL669970.2, AL672277.1, AL683813.1, AL691482.3, AL731577.1, AL731577.2, AL807757.2, AL844908.2, ALAD, ALAS1, ALB, ALCAM, ALDH16A1, ALDH18A1, ALDH1A1, ALDH1A2, ALDH1A3, ALDH1A3-AS1, ALDH1L1, ALDH1L1-AS2,
ALDH1L2, ALDH2, ALDH3A1, ALDH3A2, ALDH3B1, ALDH3B2, ALDH4A1, ALDH5A1, ALDH6A1, ALDH7A1, ALDH7A1P2, ALDH8A1, ALDH9A1, ALDOA, ALDOC, ALG1, ALG10, ALG10B, ALG11, ALG12, ALG13, ALG1L1P, ALG1L3P, ALG1L5P, ALG1L9P,
ALG2, ALG3, ALG5, ALG6, ALG8, ALG9, ALK, ALKBH1, ALKBH2, ALKBH3, ALKBH3-AS1, ALKBH4, ALKBH5, ALKBH6, ALKBH7, ALKBH8, ALMS1, ALOX12B, ALOX15, ALOX5AP, ALOXE3, ALPK1, ALPK2, ALPK2-AS1, ALPL,
ALPP, ALS2, ALX4, ALYREF, AMACR, AMBRA1, AMD1, AMDHD1, AMDHD2, AMER1, AMER3, AMFR, AMIGO2, AMMECR1, AMMECR1L, AMN1, AMN1-AS1, AMOTL1, AMOTL2, AMPD2, AMPD3, AMPH, AMT, AMZ1, AMZ2,
AMZ2P1, ANAPC1, ANAPC10, ANAPC11, ANAPC13, ANAPC15, ANAPC16, ANAPC2, ANAPC4, ANAPC5, ANAPC7, ANG, ANGEL1, ANGEL2, ANGPTL1, ANGPTL2, ANGPTL6, ANGPTL8, ANHX, ANK1, ANK2, ANK2-AS1, ANK3, ANKAR, ANKDD1A,
ANKDD1B, ANKEF1, ANKFN1, ANKFY1, ANKH, ANKHD1, ANKIB1, ANKLE2, ANKMY1, ANKMY2, ANKRD1, ANKRD10, ANKRD11, ANKRD11-AS2, ANKRD11-DT, ANKRD12, ANKRD13A, ANKRD13B, ANKRD13C, ANKRD13C-DT, ANKRD13D, ANKRD16, ANKRD17, ANKRD17-DT, ANKRD18B,
ANKRD19P, ANKRD2, ANKRD20A11P, ANKRD20A5P, ANKRD22, ANKRD23, ANKRD24, ANKRD27, ANKRD28, ANKRD29, ANKRD31, ANKRD33B, ANKRD33BP1, ANKRD34A, ANKRD34C-AS1, ANKRD36, ANKRD36B, ANKRD36BP2, ANKRD37, ANKRD39, ANKRD40, ANKRD42, ANKRD42-DT, ANKRD44, ANKRD46,
ANKRD49, ANKRD50, ANKRD52, ANKRD54, ANKRD55, ANKRD55-AS1, ANKRD6, ANKRD65, ANKRD9, ANKS1A, ANKS1B, ANKS3, ANKS4B, ANKS6, ANKUB1, ANKZF1, ANLN, ANO1, ANO10, ANO2, ANO3, ANO4, ANO6, ANO7, ANO8,
ANP32A, ANP32AP1, ANP32B, ANP32E, ANPEP, ANTKMT, ANTXR2, ANXA1, ANXA11, ANXA13, ANXA2, ANXA2R, ANXA3, ANXA4, ANXA5, ANXA6, ANXA7, ANXA8, ANXA9, AOC1, AOPEP, AOX1, AOX2P, AP000233.1, AP000317.1,
AP000347.2, AP000350.5, AP000355.1, AP000432.1, AP000474.1, AP000477.1, AP000640.1, AP000688.3, AP000692.2, AP000697.1, AP000721.2, AP000757.2, AP000769.2, AP000781.1, AP000821.1, AP000864.1, AP000879.2, AP000892.1, AP000893.2, AP000894.4, AP000936.1, AP000941.1, AP000944.1, AP000997.2, AP000997.3,
AP001021.3, AP001025.1, AP001046.1, AP001062.1, AP001062.2, AP001062.3, AP001107.3, AP001107.5, AP001160.3, AP001160.4, AP001178.1, AP001180.2, AP001267.1, AP001267.2, AP001267.4, AP001269.4, AP001363.2, AP001372.1, AP001412.1, AP001432.1, AP001437.1, AP001439.1, AP001442.1, AP001469.3, AP001486.2,
AP001596.1, AP001619.1, AP001625.1, AP001880.2, AP001893.3, AP001970.1, AP001972.4, AP002008.1, AP002360.2, AP002433.1, AP002478.2, AP002761.2, AP002770.1, AP002893.1, AP003059.2, AP003064.2, AP003068.1, AP003068.3, AP003119.1, AP003119.3, AP003128.1, AP003174.1, AP003306.1, AP003419.2, AP003419.3,
AP003469.3, AP003472.2, AP003498.1, AP003550.1, AP003555.1, AP003774.1, AP003969.1, AP004609.1, AP004609.3, AP005120.1, AP005131.2, AP005137.2, AP005202.1, AP005264.1, AP005273.1, AP005329.3, AP005432.1, AP005432.2, AP005436.3, AP005482.3, AP005899.1, AP005901.2, AP006287.2, AP006621.1, AP006621.4,
AP1AR, AP1B1, AP1G1, AP1G2, AP1M1, AP1M2, AP1S1, AP1S2, AP1S3, AP2A1, AP2A2, AP2B1, AP2M1, AP2S1, AP3B1, AP3B2, AP3D1, AP3M1, AP3M2, AP3S1, AP3S2, AP4B1, AP4B1-AS1, AP4E1, AP4M1,
AP4S1, AP5B1, AP5M1, AP5S1, AP5Z1, APAF1, APBA1, APBA2, APBA3, APBB1, APBB1IP, APBB2, APBB3, APC, APC2, APCDD1L, APCDD1L-DT, APEH, APELA, APH1A, APH1B, API5, APIP, APLF, APLN,
APLP1, APLP2, APMAP, APOA1, APOA2, APOA5, APOB, APOBEC3B, APOBEC3C, APOBEC3D, APOC1, APOC3, APOD, APOE, APOF, APOH, APOL1, APOL2, APOL6, APOLD1, APOLTP, APOM, APOO, APP, APPBP2,
APPL1, APPL2, APRT, APTR, APTX, AQP1, AQP10, AQP11, AQP3, AQP4-AS1, AQP5, AQP5-AS1, AQP7, AQP8, AQR, ARAF, ARAP1, ARAP2, ARAP3, ARB2A, ARC, ARCN1, AREL1, ARF1, ARF3,
ARF4, ARF5, ARF6, ARFGAP2, ARFGAP3, ARFGEF1, ARFGEF1-DT, ARFGEF3, ARFIP1, ARFIP2, ARFRP1, ARG2, ARGLU1, ARHGAP1, ARHGAP10, ARHGAP11B-DT, ARHGAP12, ARHGAP15, ARHGAP17, ARHGAP18, ARHGAP19, ARHGAP19-SLIT1, ARHGAP20, ARHGAP21, ARHGAP22,
ARHGAP23, ARHGAP24, ARHGAP25, ARHGAP26, ARHGAP27, ARHGAP28, ARHGAP29, ARHGAP29-AS1, ARHGAP31, ARHGAP31-AS1, ARHGAP32, ARHGAP35, ARHGAP36, ARHGAP4, ARHGAP40, ARHGAP42, ARHGAP45, ARHGAP5, ARHGAP6, ARHGAP8, ARHGAP9, ARHGDIA, ARHGDIB, ARHGEF1, ARHGEF10,
ARHGEF10L, ARHGEF11, ARHGEF12, ARHGEF15, ARHGEF16, ARHGEF17, ARHGEF17-AS1, ARHGEF18, ARHGEF19, ARHGEF2, ARHGEF2-AS1, ARHGEF2-AS2, ARHGEF25, ARHGEF26, ARHGEF26-AS1, ARHGEF28, ARHGEF3, ARHGEF37, ARHGEF38, ARHGEF39, ARHGEF4, ARHGEF4-AS1, ARHGEF40, ARHGEF6, ARHGEF7,
ARHGEF7-AS2, ARHGEF9, ARID1A, ARID1B, ARID2, ARID3A, ARID3B, ARID4A, ARID4B, ARID5A, ARID5B, ARIH1, ARIH2, ARK2C, ARK2N, ARL1, ARL10, ARL14, ARL14EP, ARL14EPL, ARL14EPP1, ARL15, ARL16, ARL2, ARL2-SNX15,
ARL2BP, ARL3, ARL4A, ARL4D, ARL5A, ARL5AP3, ARL5B, ARL6, ARL6IP1, ARL6IP4, ARL6IP5, ARL6IP6, ARL8B, ARMC1, ARMC10, ARMC12, ARMC5, ARMC6, ARMC7, ARMC9, ARMCX3, ARMCX4, ARMCX5, ARMCX5-GPRASP2, ARMH1
